microRNA set: negative regulation of CD4-positive, alpha-beta T cell differentiation (GO:0043371)
Species: Rattus norvegicus
Database: miEAA, GO Annotations indirect mature

microRNAs (1):
- rno-miR-141-3p
